# hsa-miR-1277-5p

Organism: Homo sapiens
Source: DIANA-TarBase v9

Targets supported by HITS-CLIP (24):
MITF PGK1 EPHA7 TM9SF2 VPS45 ACBD3 PTPRE SPRY2 MTMR3 NR4A1 CELSR2 NFAT5 SGMS2 ZIC5 APPL1 LAMP5 GNPNAT1 PPP1R12A MEF2A EFR3A AGO2 RBM27 ASXL2 SMURF1

Targets supported by PAR-CLIP (4):
APP, CEBPB, DNAJB1, TNPO1

Targets supported by qCLASH (1):
RNF213
